# endocardial cushion morphogenesis

Organism: Rattus norvegicus
Source: Gene Ontology annotations
Aspect: biological process
Evidence codes: IEA electronic annotation; ISO sequence orthology; ISS sequence or structural similarity

The process in which the anatomical structure of the endocardial cushion is generated and organized. The endocardial cushion is a specialized region of mesenchymal cells that will give rise to the heart septa and valves.

Genes annotated directly (5):
- Mdm4 (MDM4 regulator of p53): acts upstream of or within, ISO | involved in, IEA
- Sox9 (SRY-box transcription factor 9): acts upstream of or within, ISO | involved in, ISS
- Bmp2 (bone morphogenetic protein 2): acts upstream of or within, ISO | involved in, ISO
- Mdm2 (MDM2 proto-oncogene): acts upstream of or within, ISO | involved in, IEA
- Twist1 (twist family bHLH transcription factor 1): acts upstream of or within, ISO

Genes annotated directly: involved in, IEA; ISO (7):
- Heyl (hes-related family bHLH transcription factor with YRPW motif-like)
- Adamts5 (ADAM metallopeptidase with thrombospondin type 1 motif, 5)
- Bmpr1a (bone morphogenetic protein receptor type 1A)
- Tbx2 (T-box transcription factor 2)
- Notch1 (notch receptor 1)
- Tbx20 (T-box transcription factor 20)
- Isl1 (ISL LIM homeobox 1)

Genes annotated directly: involved in, ISO (6):
Acvrl1 Eng Hey1 Nos3 Smad2 Tgfb2

Further genes annotated to more specific terms (20):
- Tmem100 (transmembrane protein 100)
- Fgf8 (fibroblast growth factor 8)
- Dchs1 (dachsous cadherin-related 1)
- Robo1 (roundabout guidance receptor 1)
- Bmp7 (bone morphogenetic protein 7)
- Nog (noggin)
- Snai1 (snail family transcriptional repressor 1)
- Tbx3 (T-box transcription factor 3)
- Robo2 (roundabout guidance receptor 2)
- Tgfbr2 (transforming growth factor, beta receptor 2)
- Msx2 (msh homeobox 2)
- Cplane2 (ciliogenesis and planar polarity effector complex subunit 2)
- Bmp5 (bone morphogenetic protein 5)
- Msx1 (msh homeobox 1)
- Smad4 (SMAD family member 4)
- Acvr1 (activin A receptor type 1)
- Gata5 (GATA binding protein 5)
- Rbpj (recombination signal binding protein for immunoglobulin kappa J region)
- Aplnr (apelin receptor)
- Snai2 (snail family transcriptional repressor 2)

Identifier: GO:0003203
Parent terms: is a mesenchyme morphogenesis; part of heart morphogenesis; part of endocardial cushion development
Child terms with annotated genes: endocardial cushion formation (25); endocardial cushion fusion (5); inferior endocardial cushion morphogenesis (1)
